Organism: Gallus gallus
Source: Gene Ontology annotations
Aspect: biological process
Evidence codes: IEA electronic annotation

Genes annotated directly (1):
- FOXJ1 (forkhead box J1): involved in, IEA

GO term: positive regulation of central B cell tolerance induction
Any process that activates or increases the frequency, rate, or extent of central B cell tolerance induction.
Identifier: GO:0002897
Synonyms: up regulation of central B cell tolerance induction; up-regulation of central B cell tolerance induction; upregulation of central B cell tolerance induction
Parent terms: is a positive regulation of central tolerance induction; is a positive regulation of B cell tolerance induction; is a regulation of central B cell tolerance induction
Regulates: positively regulates central B cell tolerance induction
